# glucuronylgalactosylproteoglycan 4-beta-N-acetylgalactosaminyltransferase activity

Organism: Rattus norvegicus
Source: Gene Ontology annotations
Aspect: molecular function
Evidence codes: IEA electronic annotation; ISO sequence orthology

Catalysis of the reaction: D-glucuronyl-1,3-beta-D-galactosylproteoglycan + UDP-N-acetylgalactosamine = N-acetyl-D-galactosaminyl-1,4-beta-D-glucuronyl-1,3-beta-D-galactosylproteoglycan + UDP.

Genes annotated directly (3):
- Csgalnact1 (chondroitin sulfate N-acetylgalactosaminyltransferase 1): enables, IEA; ISO
- Csgalnact2 (chondroitin sulfate N-acetylgalactosaminyltransferase 2): enables, IEA
- Extl2 (exostosin-like glycosyltransferase 2): enables, IEA; ISO

Identifier: GO:0047237
Synonyms: glucuronylgalactosylproteoglycan beta-1,4-N-acetylgalactosaminyltransferase activity; N-acetylgalactosaminyltransferase I activity
Parent terms: is a acetylgalactosaminyltransferase activity
